# FGR (FGR proto-oncogene, Src family tyrosine kinase)

Organism: Homo sapiens
Source: KEA3, STRING.bind library
Content: physical partners from STRING

Interacting proteins (85):
- GRAP2 (GRB2 related adaptor protein 2)
- ZAP70 (zeta chain of T cell receptor associated protein kinase 70)
- CXCR1 (C-X-C motif chemokine receptor 1)
- EPHA4 (EPH receptor A4)
- CXCL12 (C-X-C motif chemokine ligand 12)
- SHC3 (SHC adaptor protein 3)
- FYN (FYN proto-oncogene, Src family tyrosine kinase)
- GRAPL (GRB2 related adaptor protein like)
- CRKL (CRK like proto-oncogene, adaptor protein)
- EPHB2 (EPH receptor B2)
- A1BG-AS1 (A1BG antisense RNA 1)
- APOB (apolipoprotein B)
- SRC (SRC proto-oncogene, non-receptor tyrosine kinase)
- F2 (coagulation factor II, thrombin)
- SGK3 (serum/glucocorticoid regulated kinase family member 3)
- LRIT1 (leucine rich repeat, Ig-like and transmembrane domains 1)
- ITK (IL2 inducible T cell kinase)
- LNX1 (ligand of numb-protein X 1)
- RASA1 (RAS p21 protein activator 1)
- SYK (spleen associated tyrosine kinase)
- CD4 (CD4 molecule)
- GNAI2 (G protein subunit alpha i2)
- EPHB1 (EPH receptor B1)
- INPPL1 (inositol polyphosphate phosphatase like 1)
- PLAUR (plasminogen activator, urokinase receptor)
- EPHA6 (EPH receptor A6)
- WASL (WASP like actin nucleation promoting factor)
- EPHA3 (EPH receptor A3)
- CCL4 (C-C motif chemokine ligand 4)
- CBL (Cbl proto-oncogene)
- VDR (vitamin D receptor)
- DLG5 (discs large MAGUK scaffold protein 5)
- SHC2 (SHC adaptor protein 2)
- MAP2K1 (mitogen-activated protein kinase kinase 1)
- PATJ (PATJ crumbs cell polarity complex component)
- SHC4 (SHC adaptor protein 4)
- EFNB1 (ephrin B1)
- CXCL8 (C-X-C motif chemokine ligand 8)
- LYN (LYN proto-oncogene, Src family tyrosine kinase)
- BIRC6 (baculoviral IAP repeat containing 6)
- CCL11 (C-C motif chemokine ligand 11)
- IGDCC3 (immunoglobulin superfamily DCC subclass member 3)
- SHC1 (SHC adaptor protein 1)
- LCK (LCK proto-oncogene, Src family tyrosine kinase)
- CRK (CRK proto-oncogene, adaptor protein)
- EPHA7 (EPH receptor A7)
- PLCG2 (phospholipase C gamma 2)
- LRP8 (LDL receptor related protein 8)
- BLK (BLK proto-oncogene, Src family tyrosine kinase)
- GRB2 (growth factor receptor bound protein 2)
- PDZD2 (PDZ domain containing 2)
- VAV1 (vav guanine nucleotide exchange factor 1)
- GRID2IP (Grid2 interacting protein)
- TRAP1 (TNF receptor associated protein 1)
- YES1 (YES proto-oncogene 1, Src family tyrosine kinase)
- MTG1 (mitochondrial ribosome associated GTPase 1)
- RAF1 (Raf-1 proto-oncogene, serine/threonine kinase)
- HSP90AA1 (heat shock protein 90 alpha family class A member 1)
- EPHA5 (EPH receptor A5)
- HSP90AB1 (heat shock protein 90 alpha family class B member 1)
- PLCG1 (phospholipase C gamma 1)
- ARRB1 (arrestin beta 1)
- AGT (angiotensinogen)
- BTK (Bruton tyrosine kinase)
- BLNK (B cell linker)
- PDGFRB (platelet derived growth factor receptor beta)
- MAP2K5 (mitogen-activated protein kinase kinase 5)
- ARRB2 (arrestin beta 2)
- MAP2K2 (mitogen-activated protein kinase kinase 2)
- MAGI3 (membrane associated guanylate kinase, WW and PDZ domain containing 3)
- GRAP (GRB2 related adaptor protein)
- LRIT3 (leucine rich repeat, Ig-like and transmembrane domains 3)
- VAV2 (vav guanine nucleotide exchange factor 2)
- CBLB (Cbl proto-oncogene B)
- PTPRQ (protein tyrosine phosphatase receptor type Q)
- CASK (calcium/calmodulin dependent serine protein kinase)
- WAS (WASP actin nucleation promoting factor)
- FN1 (fibronectin 1)
- HCK (HCK proto-oncogene, Src family tyrosine kinase)
- CBLC (Cbl proto-oncogene C)
- LAT (linker for activation of T cells)
- PDGFB (platelet derived growth factor subunit B)
- VAV3 (vav guanine nucleotide exchange factor 3)
- EDN1 (endothelin 1)
- EFNA5 (ephrin A5)
